# spermatogonial cell division

Organism: Danio rerio
Source: ZFIN single-gene phenotypes, by affected structure or process
Aspect: biological process

The mitotic divisions of the primary spermatogonial cell (a primordial male germ cell) to form secondary spermatogonia (primary spermatocytes).

Genes whose perturbation gives this phenotype (1):
- tert (telomerase reverse transcriptase): (decreased occurrence) tert<hu3430/hu3430> (AB) ZDB-PUB-130201-19

Identifier: GO:0007284
Synonyms: spermatogonium division
Parent terms: is a cell division; part of spermatogenesis
